Organism: Homo sapiens
Source: ChEA3 tissue library, urinary
Content: genes co-expressed with the factor in samples of this tissue

Co-expressed genes (300):
PTCH2, ZNF638, WDR74, ST8SIA1, FER1L4, IKBKB, PLEKHG6, POLR2J2, SMG1P4, TRAK1, PLEKHM1P1, LIMD1, HLA-DQA1, BCAS3, ERVW-1, JMJD7-PLA2G4B, ARFGEF3, SGPL1, VPS13D, MAP3K5, CYP4F12, EFCAB3, ZNF440, RREB1, SZT2,
TANC2, RNF113B, DENND2D, USP31, CCSER1, SPIDR, EMP2, EXOC6B, SIDT1, ADGB, LRBA, ZFHX3, IKZF2, SRCIN1, NF1, SPG11, RNF213, TBC1D3B, SACK1F, SLX4IP, ZNF652, PGAP1, ACOXL, GS1-124K5.2, ARID1B,
SMG1P5, ARHGAP32, OMG, REL, FNTA, SMG1P3, RABGAP1L, AP3B2, TYRO3P, RP11-216M21.1, ACOX1, RP11-507K12.1, ANKMY1, INPP4A, TMEM107, CRACR2A, EIF4A2, CDC42EP3P1, EVPL, ARHGAP27, TMEM184A, RAB11FIP4, RP11-556O9.4, PLA2G2F, SLC22A25,
B4GALNT2, TET3, PIK3C2B, TBX3, DHRS2, LARGE1, POM121L6P, MICA, EPPK1, RP1-315G1.1, ATP8B1, TIGD1, USP34, RP11-1023L17.2, RALGAPA2, SERINC5, CBLC, ZNF333, CDK13, GAPDHP42, VPS13B, PPIP5K1, SMG1P1, SAMD12, TMEM63A,
TRAPPC9, ZNF552, KMT2C, GJA6P, PPARG, RP11-124L9.1, PHLPP1, CSKMT, SMG1, MROH1, BIRC6, RP11-631M21.7, ZZEF1, ZNF736, RETREG3, TRIM38, PADI3, FRK, RP5-1049G16.4, DUX4L50, DGKH, ATAD2B, NADSYN1, KYNU, CEP192,
RP11-705C15.2, PTPN20, IQANK1, TPST2P1, SORL1, VWA8, DDI2, ZFYVE26, ACP6, PSMD10P1, RAPGEFL1, BTF3L4P1, MARCKSL1P1, MAST4, ADAD1P2, CYP19A1, DDHD1, SDK1, PTK6, TMC7, ZNF75BP, ZNF321P, FSIP2, VPS13C, ATP9B,
EFCAB12, ARFGEF1, ACOX3, ZNF611, RASEF, PLCG2, ZNF562, ZNF808, PAN3, LCOR, SPATA31G1, SLC35E2A, FAM174B, CYP3A5, FAM228B, ZNF66, NOX5, ASH1L, ZNF81, NRBF2P5, BLTP1, GPLD1, LONP2, ERBB3, BRAF,
RP11-22B10.3, ENGASE, COP1, RP11-123C21.2, APOL4, STON2, FRY, BICDL2, PSD4, ZNF471, PLEKHM1, SPTBN5, GS1-165B14.2, TPRXL, GOLGA3, TRPM4, ADAM32, RP11-17E4.1, RP11-295B17.6, RPL37P1, SH3GL1P1, RP11-1023L17.1, ZNF439, RELCH, FAM185A,
FSTL4, RP11-313P13.4, TTI2, GRHL2, INTU, ZNF160, PTK2, ACER2, CRIPTOP5, RP11-124L9.2, SCART1, GSDMB, RPL18P10, ZNF846, SCGB2B3P, KDM4C, RALGAPB, ZNF623, GSTO2, AP004289.1, ZNF780A, PRELID1P3, SHH, WASH5P, VPS8,
TRAPPC12, POU5F2, LCLAT1, SPTLC3, HERC1, BROX, RP11-255H23.2, BNIP3P39, CHAD, ZNF737, NCOA2, ZSWIM1, AP000769.1, H4C16, KARS1P1, BNIP3P42, RTEL1P1, NDUFS5P1, PPFIBP2, RP11-98J23.1, TET2, SPDYE8, CXADR, AC006461.2, SHISA9,
RP11-180P8.4, TATDN2P2, CTD-2024I7.1, AHR, RP11-8L18.3, ZNF586, ADNP, SLC38A9, SCUBE2, ZNF493, SDR42E1, GDAP2, DDX18P5, RP4-620E11.4, CENPUP2, ZNF587B, IPO5P1, ATG7, INAVA, ARHGEF11, CYP4Z2P, ZBTB37, RP11-123C21.3, KRR1P1, GLRX5,
CTD-2062A1.2, ADAM10, TMEM154, ST3GAL5, VSIG2, TEP1, ZKSCAN1, AGO4, UBR5, DENND4C, TTC6, KSR2, SEMA5A, PLXNB3, ARAP2, SLC14A1, ALOX12P2, TAMM41, RP11-274B21.1, POTEI, ACTR3C, ZMYM2, MSI2, ZNF528, DTX4

Transcription factor: ZNF354B (zinc finger protein 354B)
